Pancreas-L1-quiescent Stellate
Homo sapiens, Enrichr library Azimuth 2023

Set type: marker genes of a cell type
Resource: https://azimuth.hubmapconsortium.org/

Genes (9):
- CSRP2 (cysteine and glycine rich protein 2)
- GPX3 (glutathione peroxidase 3)
- FABP4 (fatty acid binding protein 4)
- C11orf96 (chromosome 11 open reading frame 96)
- IL24 (interleukin 24)
- IGFBP4 (insulin like growth factor binding protein 4)
- ESAM (endothelial cell adhesion molecule)
- COXFA4L2 (cytochrome c oxidase hypoxia associated subunit FA4L2)
- ADIRF (adipogenesis regulatory factor)
